they
Homo sapiens, Harmonizome dataset GeneRIF Biological Term Annotations

Set type: biological term
Association: gene-biological term associations from literature-supported statements describing functions of genes
Measurement: association by literature curation

Genes (1121):
SCNN1G, GMPR2, CHRNA1, CAPN3, CDH1, TWIST1, NR1D1, MC2R, SCAF1, FANCG, PLA2G6, DEFB4A, TENT5C, MIR199B, PDCD1, PCNA, PHF8, CAMP, TERF2, SLC29A2, TCF7L2, LMNB1, CLCN5, CERK, SMN2,
CCR1, BCL2, ARL4C, MCM10, VIPAS39, ROCK2, PITX2, MIR146A, F11, PRKN, IL17A, ISL1, NMB, CEBPB, NF2, CYP27B1, VDR, CD34, PGLYRP3, SAFB2, EIF2AK3, SOX11, SLC1A2, CBL, CYBB,
NPY4R, DPP9, CTLA4, PHKA2, IGF2BP1, CFTR, OPTN, XRCC3, CASP3, MFF, TP53, B2M, PANX1, SFTPC, ALDH1A1, ASMT, ANKH, SERPINB4, EDNRA, SLC26A5, CLEC14A, LTF, NPR2, INSIG1, SCARB1,
FLT3, DPP8, SOD1, SCN2A, TLR9, GUCA1A, CSF3, PIK3C3, AURKB, SHH, HLA-A, GHRH, SLC26A4, CDKL5, SPRED1, KCNK9, MMP17, ARHGEF28, RAC2, SMARCA4, CASP5, HSPD1, CX3CR1, UBB, CCL2,
TACSTD2, GCKR, IGF2BP3, CENPI, BPIFA2, OLIG1, AP1M1, LAMA5, SLC19A1, MTDH, IL10, TIAL1, CIB3, ADRB1, IGF2R, SPRED2, OGG1, VWF, SPG11, PARD6A, THBD, BEX1, ZNF630, LBP, TLR4,
APOA2, FASLG, HPSE, COL2A1, MIR19B1, GJA1, TNF, SFRP1, ABL1, ANGPT2, TRA, GSTM1, STAT6, EPB41L4B, SLC9A7, APC, HGF, THRB, TAL1, MYB, HNRNPA1, ITGAV, IL4R, FMNL1, PRKACA,
PRDX1, BRCA2, EPHX1, ADAM33, MAGEA3, RAG2, FLT1, ADORA3, CCL4, ICAM1, TNFRSF14, PPT1, ATP11C, GBP1, MCL1, CCND1, TG, COMT, YWHAG, NOS3, GAL, BSG, GRK4, CLDN12, PTPN11,
PICALM, SERPINB2, UGT1A1, HNF1B, KRAS, EGFR, SLC25A25, CCN2, FOXL2, NPHP4, TNC, PDGFD, USF1, AIRE, P2RX4, CRH, IGFBP7, ASPM, HSD17B8, S100A12, BST2, GATA4, ARAP2, MIR941-1, IFNGR1,
S100A9, TIAM1, MET, CDC50A, CYP11B2, SLC4A4, PALLD, AMY1A, ETS1, PIK3CA, GBA1, TYMP, NMBR, IGFBP6, ADAM10, ARL4D, GBP5, CNGA3, COL1A2, WASF3, MIR9-2, CRB1, XRCC4, CLDN1, APOBEC3G,
IL15, LHX3, POT1, CCNE1, TBK1, MIR17, GOSR2, NR3C1, HAMP, PURA, SLC26A8, COL4A5, NHLRC1, ADD2, HSD11B2, ESR2, RAMP1, CXCL9, TNNI3, MIR199A2, INHBE, DRD4, DSG2, CEL, SLC9A1,
CCL5, MAPK1, VAMP4, SLC16A1, MRAP2, PTGIS, TP73, YWHAH, CREB1, CNR1, TNFSF4, TERF1, SMARCA1, RPS4Y1, CD300LB, WDR36, TIMP2, HSPA6, BECN1, LGALS9, PKD2L1, CCM2, SLC6A3, ATP2A2, STARD3,
MIR126, PYCARD, GJB1, PFKFB3, PTHLH, MIR1258, CD244, CD82, NBEA, NPR1, SLC9A9, SLC6A4, ADAR, PLEK, ADORA2A, TGFB1, OPA1, TBKBP1, MGP, ABCG2, PPIA, CDKN1C, CXCL16, TRPV1, MAD2L1BP,
PITX1, ACADS, ADAM12, TRPC6, SMARCAL1, F2RL1, NFKB1, ALDH2, ABCB1, TNFRSF10C, PSD4, SCN1A, GSTT1, ADRB3, SLC6A2, UBE2I, PRKACB, SPECC1L-ADORA2A, TPP1, CD300LF, KMT2A, MAGEC1, GLI1, JAK3, LCOR,
SPRY1, GNPTAB, FSHR, SNORD115-1, SMN1, MIR205, DLG1, MT-ATP6, ELANE, CSTB, PIM1, SBDS, SERPINB5, SHC1, PRRT2, EP300, DEFB1, TBX21, S100B, HLA-G, HTR7, MIR150, CARMIL1, GADD45G, CD19,
BRCA1, RUMY1, FTO, KLK11, PKIB, SAP30L, NOD2, NR5A2, IFNL1, BAK1, COL18A1, BDKRB2, NPM1, ARL4A, HTR1A, C3, SOX2, CDC25C, CTNNA1, TF, PDCD10, SMC1A, IL2, DRD5, MTNR1A,
RYR1, PKM, GRM6, PHKB, EGF, ITGB1, SORBS2, ECT2, USH2A, PON1, BCL2L1, REST, GDNF, CLDN2, TFRC, HTRA1, PML, BEX2, SLC2A4, GPX4, HARS1, CAV1, RAB1A, ADAMTS13, KCNK18,
CXCL12, GHSR, CBX1, ALB, CCL3, PRPS2, ABCB4, NUP98, GDF15, RHOB, GABPA, CDKN2A, FURIN, ACVR1, MIR221, FOXN3, EDN1, GDF7, MCAM, MIR143, FPR2, ATG5, SGCE, UNC13A, MUC1,
BID, GHRL, HDAC1, MAPT, FADD, ABCC1, CACNA1A, MMP3, SERPINF1, CDKN1A, ASXL1, PKD2, ITGAM, BACE1, GRB2, KRIT1, XYLB, KCNH2, SLC34A1, SLC4A1, HOXB8, WFIKKN1, APP, ALPL, IL1RN,
FOLH1, TAF1, WNT5A, MSH2, STMN1, IDH2, PKP2, LPL, MAPK9, DEDD, JUNB, CASP8, FGFR4, FPR1, CYP2C19, PMAIP1, FMR1, KCNB2, ANO1, PAEP, DDR2, IFIT3, SUMO1, CETP, RIMS1,
INS, LMNA, TANK, GFAP, SMPD1, AGO4, SIRT2, CYP1A1, NANOG, IL2RA, UTRN, EZR, TSPY1, ARFGEF1, TNFSF12, GSTP1, DYRK1B, ARID1A, PHF2, SERPINA1, SACS, MMP1, HSP90AB1, TLR7, NPPB,
MAOA, RUNX2, BARD1, NPHS1, DLG2, DNM1L, RB1, CSPG4, CYTH2, CD44, FCGR3B, MKI67, CALB2, BAX, ROM1, STK11, TWIST2, SULT1E1, MIR9-1, IAPP, COPS8, POLR2A, A2M, SP110, MIEF1,
GATA6, ATP5MC1, CRYGD, STRADA, MLANA, CTSS, ANGPT1, GNRH1, G6PD, AQP4, FGF2, TLR2, LEP, STK24, HMGB1, CALR, XYLT1, IGFBP3, VHL, OLR1, LIF, VIP, EIF4H, DNAJC2, KNG1,
HSPB6, MIR222, RPA1, PRTN3, CACNA1F, IGK, IL6, LDB1, NCOA3, EVPL, MAG, ADAM17, SEMG1, CD58, SAFB, KIT, TRAF6, MIR181A2, CD1A, NAT1, DNMT3B, MLH1, RRM1, FN1, ARF3,
CDK4, TTF1, BUB3, IDE, CEACAM1, MIR219A2, RPGRIP1, F10, MTM1, VAV1, TSLP, TOMM40, MATN3, ADRB2, ARID5B, DIAPH1, PTPN2, MMP14, TET2, IRF1, RHEB, NOS2, GDF9, BDNF, ERBB2,
NES, OLIG2, MCFD2, ACE2, CHRND, ABCG1, IL4, SOX4, STAT3, PTEN, ESYT2, TNFSF13B, STARD4, CXCR4, VAMP7, TP63, PPY, TERC, KCNK2, LPP, XRCC1, TNIP1, PTPN1, ELN, SSH1,
TNFAIP3, CLCN2, MIR509-3, POLK, ARRB1, KLRK1, GNA13, CCL17, IL13, MC4R, BMP15, TNFSF11, THAP1, CASR, SLC25A24, MEP1A, ADM, INSL3, KLLN, TBXA2R, ATRX, IL36B, WT1, KDM5B, DSG1,
ITGB2, MTMR6, KDM4C, DMD, MIEF2, GEMIN2, MEFV, RIMS2, RAC1, TOR1A, ACAT1, RHOC, FANCA, CYP24A1, LHCGR, IL23A, GATA3, NIBAN1, NYX, REEP1, FCER1A, GNB3, KCNS3, POU5F1, BRAF,
FADS2, MSH6, JAK2, SGMS1, CCND2, AVP, CYP46A1, SAR1A, ADH1B, ITGA4, TGFBR1, BMI1, CYP19A1, ITGA2B, STARD5, RETN, LGALS3, TRPM2, WFIKKN2, YWHAZ, PARD3, MMP9, GRM3, HAX1, FRA1H,
LIG1, POU1F1, HDAC6, DUX4L1, MAPK3, ALK, MCOLN1, EGLN2, ACE, PCM1, TNFAIP6, ABCG8, MIR200A, IRF9, NR0B2, YWHAQ, OTOF, CR2, AR, CD1D, NAGPA, CYP2A6, ANKK1, GAD2, PSEN1,
SLAMF6, KCNQ1, IL27, PTX3, HMOX1, TK1, NHEJ1, MAP2K1, DISC1, MSH3, CCL20, AKT1, BCL6, ERN1, KRT19, SOX3, SAP30, CIB2, PRPH2, TRD, ARRB2, GABRA4, NACC1, INSR, IL12RB1,
MUC4, MIR200B, ACAP1, PRL, IL7R, SLC25A23, HIF1A, RGS2, GPR65, NCAM1, BMP4, SLC27A1, AGO2, PARVG, FIS1, OPRM1, P2RY6, CCL26, CAV2, CCN1, FBXW7, DMPK, NBN, BTK, PRKACG,
F7, COL4A3, CHRNA4, CTCF, EGLN1, TRPM1, ERBB4, SAT1, CHMP2B, MICA, SLC9A6, ESYT3, CTSK, SQSTM1, APOA5, TARDBP, HSPA5, CST3, PPARA, HSD17B1, SNCA, CCNA2, ATF6, CACNA2D2, PLN,
GNE, IL18, CSN2, CD14, ASIC1, PDGFRA, CALCA, RHBG, ESR1, PAK1, GABRG2, MDM2, ADCY2, VEGFA, CYP2E1, DRD2, SRSF2, SLC28A1, CYP4F3, GJC1, GRIN2C, RASGRP2, APOE, MIR30D, MIR508,
CRYAA, PTPRE, VCAM1, NAT2, TTN, SGCA, EFHC1, GCK, GATA1, UGT2B10, DDIT3, DAAM1, HFE, C8G, SCARB2, CLDN18, AMER1, MMP2, SYT17, XIST, GTPBP3, PHKA1, PRNP, BIRC2, SERPINB3,
CALCOCO2, FOXP3, IFNG, CD74, RHOA, RAD23B, LDLR, LRRK1, ATP7B, CD300LD, STARD3NL, MTHFR, GDF6, CTNNB1, IGF1R, GABRB3, PPL, RAB11A, CXCL8, CD36, CD28, PIM3, TAGLN, HDAC2, MGST1,
ATP2B4, CALCRL, KDM1A, CD4, MC1R, RPGRIP1L, CIT, PTGS2, CD86, SOX1, SLC12A7, CTNNBL1, AICDA, CD300E, FFAR2, ADSS2, CPT1A, MED1, CIP2A, ARMS2, TACR1, CYP1A2, TNFRSF4, NCOR2, TNFSF10,
ACSL6, PROM1, CD247, TFR2, DDX3Y, BCL11A, KLRC2, PROCR, DIABLO, HP, TGFBR2, DNMT3A, EIF4B, AGER, SMAD4, KLRC1, C8B, ERCC2, MAP2K2, SLC2A1, MUC5AC, MEOX2, RAPGEF4, CARTPT, C9orf72,
NGFR, PARVA, SLCO2A1, SELP, IDH1, CYP3A4, GPR50, UMOD, CBX5, TSC1, SUMF1, PTPN22, SHBG, DARS2, PIWIL4, POSTN, RUNX1T1, DEDD2, ENO2, LHX4, MBD6, NOS1, NRG1, BIRC5, UPP1,
SMAD7, KCNJ5, S100A8, PLAT, ADCY4, PLIN2, CDC20, TERT, ADRA2A, MIR155, LEPR, TIMP1, MUS81, MYH7, IKBKG, EEF1A1, RNLS, MYC, RIGI, HLA-B, RAB11FIP4, CHEK1, GIT1, FRA2G, SIRT1,
CLCN1, PAX8, CFH, CTSL, CCKBR, FCRL4, CENPA, THBS1, WWC1, CD80, MXI1, ACTN3, AMH, MYOD1, APTX, CLCN3, PIN1, NFE2L2, GRN, GH1, WRN, RHAG, CTAG2, GHR, SCNN1B,
OXT, CHEK2, CD40LG, RHCG, NKX2-1, DNAJC6, AQP2, IMPDH2, IGF1, CRP, ZNF468, NR4A1, CEBPA, MIR199A1, CDK2, PLD2, BCHE, CCR5, CD46, CYP17A1, PSMD2, ABCA17P, PLAU, MIR145, KDM3A,
CLDN10, SERPINE1, NPHS2, OSM, IL1B, TYMS, ELK1, CBR4, EPHB2, ZBTB16, SLC9A8, SEPTIN4, FCGR3A, MMP8, LRRK2, GIT2, NME1, ITGB3, ADGRL1, ANK3, NR4A2, SMO, ADARB1, ITM2B, ABCA3,
BMP2, PGLYRP4, HLA-DQA1, STT3A, MRE11, E2F1, IKBKB, KIF14, RAD50, SPECC1L, NOTCH1, SSB, CIB4, ZEB2, ATM, MECP2, CYP1B1, ENG, PTH, TNFRSF6B, PFKFB4, IGFBP5, F8, ABCA1, TNFRSF9,
RAG1, TSHR, ARG2, MKKS, ADIPOQ, CD33, MAGEA4, INHBC, ITGAX, PES1, HTT, CENPF, TRIM28, KLF4, CALY, PI16, MBD5, MIF, FGFR2, GNA12, PIK3CG, NEFL, ABCC8, KCNJ3, ALMS1,
B3GAT1, ESYT1, CBX3, CCDC28A, RUNX1, PPARG, DPP4, MGMT, HRAS, CRNDE, ABCA4, F2R, MAP1LC3A, MIR1247, PIK3R1, ERCC1, IDO1, PARVB, CYP21A2, CDKN1B, RPS6KB1
